MP_SEBACEOUS_GLAND_HYPOPLASIA
Mus musculus, MSigDB 2026.2.Mm, Mammalian Phenotype Ontology

decrease in the number of normal cells in normal arrangement in the sebaceous gland, typically resulting in decreased size

Exact source: MP:0013193

Members (6):
Gata5 Lmna Plin2 Scd1 Tgfa Twist2
